# Multiple synostoses syndrome 1

Organism: Homo sapiens
Source: Enrichr library Rare Diseases AutoRIF Gene Lists
Set type: genes associated with a disease
Resource: https://amp.pharm.mssm.edu/geneshot/

Genes (12):
SOX9 SOX6 NOG GDF5 GDF6 BMPR1B PCTP FGF9 FES SOX10 MMD TMEM100
